Gene set: selenocysteine
Species: Homo sapiens
Database: Harmonizome dataset GeneRIF Biological Term Annotations
Description: An alpha-amino acid that consists of alanine where one of the methyl hydrogens is substituted with a seleno group. (Chemical Entities of Biological Interest Ontology, CHEBI_9093)
Set type: biological term
Association: gene-biological term associations from literature-supported statements describing functions of genes
Measurement: association by literature curation

Genes (8):
- GPX1 (glutathione peroxidase 1)
- SCLY (selenocysteine lyase)
- SECISBP2 (SECIS binding protein 2)
- SELENON (selenoprotein N)
- SELENOS (selenoprotein S)
- SEPSECS (Sep (O-phosphoserine) tRNA:Sec (selenocysteine) tRNA synthase)
- TXNRD1 (thioredoxin reductase 1)
- YBX1 (Y-box binding protein 1)
